Transcription factor: ZNF607 (zinc finger protein 607)
Species: Homo sapiens
Database: ChEA3, GTEx co-expression library
Content: the 300 genes whose expression follows the factor's most closely across GTEx samples

Co-expressed genes (300):
ZNF709, IFT172, POLR1HASP, ZNF793, POMT1, CATSPER2, SUGP2, CFAP298, SPATA7, ZFHX2, CYP51A1-AS1, ZNF610, STPG1, IQCC, CCDC180, CEP164, BRD8, ZNF599, ZNF546, ZNF177, MELTF-AS1, CEP43, TDRD6, GTF2F1, ATXN2L,
CRAMP1, PRRC2A, SNAPC3, CIBAR1, PTDSS2, ZNF821, GRK4, ABCA17P, SCNN1D, SCAND3, TSNAXIP1, QRICH2, CCDC181, ZFP30, MAPKBP1, KLHDC9, BSN-DT, CCDC74B, DBF4B, CCDC154, STK36, TLCD3B, DHX30, GRIK5, SSX2IP,
SPACA9, ROCK1P1, ZNF571-AS1, L3MBTL1, ZNF569, WDR97, DZIP3, MROH7, UBTD2, ZNF233, LMLN, SPATA20, MOK, HLTF, DDX25, ZNF829, LRRC37A3, C19orf44, GPR135, STK33, PHC1, CCDC74A, SUPT5H, OSCP1, HEATR4,
CCDC183, S100PBP, PJVK, DPY19L2P4, CCDC171, ALMS1, SRSF12, KPNA5, PWRN1, DBIL5P, FBF1, TRIM17, PABPN1, ARHGAP33, C16orf86, LEKR1, CEP162, SLX4, FBXO15, FAM135B, UPF3A, MDH1B, LRRC56, ANKRD54, CEP295,
DRC5, PMS1, LRRC27, RFPL3S, TPTE2, SYMPK, CCDC188, TDRKH, CETN3, HDGFL2, USP44, PRC1-AS1, MNS1, CENPS, TMEM191C, SPATA33, NPIPB6, SBF1, MCMDC2, MARCHF11, WDR90, FIMP1, FAM230I, SYCE1, DSCR9,
ZIM2, MEX3B, EPHA6, FAM229B, AZIN2, CFAP36, OPRM1, SRRT, ZNF415, BBIP1, CABLES2, ZNF385C, LINC02395, DYRK4, TSPYL5, DNAJC18, EFCAB6, HSPA4L, PHF1, CDCA3, CDKL2, LRTOMT, TTC21A, CBY3, STKLD1,
IBA57-DT, LINC02210, FAM216A, PAFAH1B1, KASH5, OTUD3, FAM153CP, MIR9-3HG, MBD1, WBP2NL, SRRM5, CCDC136, TEKTIP1, SPATA3-AS1, IFT38, ZNF596, TSGA10, PCP2, ANKRD42, SOX12, MIMT1, GGA1, GPR137, TTC23L, LINC00642,
MFF, LRRC73, CCDC89, KIZ-AS1, KDM1A, GPBP1, TP53TG3D, LINC01356, SNAPC4, NRAV, ZC3H14, WDR48, EIF4ENIF1, ZNF544, MGA, IFT88, ODF2, GLIPR1L2, SPATA21, LRRC37A6P, ZNF677, RPGRIP1L, ERICH6B, IFT122, SAXO5,
DHX57, TSC2, ADNP-AS1, THOC1, GARIN5A, HYLS1, MOV10L1, PIH1D2, OR2H1, DNALI1, LZTFL1, PIP5K1C, ODAD2, IQCH, DZANK1, DRC10, PRR19, EXTL3-AS1, ZNF473, SMKR1, TP53BP1, DNAI7, TULP2, DNAH14, ABCB9,
PACRGL, TTLL13, MORN2, PCSK4, TEKT3, NOS2P3, THOP1, UBN2, RAD17, LIAT1, EDRF1, TBC1D28, SPPL2C, INTS1, CTAGE7P, ST7-OT4, CLBA1, FBXO24, MTRFR, LEMD1, SPATA31D1, TRIM36, LINC00533, MARCHF10, SWI5,
NUPR2, PPM1E, MROH8, DNAJB7, ZNF135, SPATA31D3, LINC01095, C2orf42, PLD6, CATSPERG, LINC02396, LINC02125, LINC01471, DPCD, FANK1, DEUP1, CCDC116, SLFNL1, EIF4G3, FAM221B, PRMT5-AS1, C20orf96, POGZ, SPA17, RIBC1,
CCDC87, PDZD9, CFAP99, C16orf90, PROCA1, LRRC74A, RETREG2, GOLGA2P9, PFN4, ZFAND4, ZBED8L, FER1L5, DPY19L2P2, SMG7, NUTM1, CCDC34, FNDC11, PIAS4, TTLL5, LYZL4, ELP5, SPMIP5, TTBK2, IRGC, CLHC1
